# POU2F1 (POU class 2 homeobox 1) (part 3 of 3)

Organism: Homo sapiens
Source: GTRD 20.06
Method: at least one ChIP-seq meta-cluster of the factor in the promoter, -1000 to +100 bp from the transcription start site

Bound genes, continued:
PARK7, PARN, PARP10, PARP2, PARP3, PARS2, PART1, PARVB, PASK, PATJ, PATL1, PATL1-DT, PATL2, PAWRP1, PAX2, PAX6, PAX9, PAXBP1, PBLD, PBRM1, PBX1, PBX2, PBXIP1, PC, PCAT19,
PCAT7, PCBP1-AS1, PCBP2, PCBP4, PCCA, PCDH1, PCDH12, PCDH8, PCDH9-AS2, PCDHA13, PCDHA2, PCDHB10, PCDHB11, PCDHB15, PCDHB5, PCDHGA10, PCDHGA11, PCDHGA6, PCF11, PCGF1, PCGF2, PCGF3-AS1, PCGF6, PCLAF, PCLO,
PCM1, PCMTD2, PCNP, PCNX2, PCNX3, PCNX4, PCNX4-DT, PCOTH, PCP4L1, PCSK2, PCSK4, PCSK5, PCSK6, PCTP, PCYOX1L, PCYT1B, PDCD10, PDCD11, PDCD2L, PDCD2P1, PDCD6, PDCD6IP, PDCD7, PDCL, PDCL3,
PDE1B, PDE1C, PDE3A, PDE4A, PDE4B, PDE4C, PDE4D, PDE4DIPP6, PDE6D, PDE7B-AS1, PDHA1P1, PDHX, PDIA6, PDK3, PDK4, PDP1, PDP2, PDRG1, PDS5B, PDSS2, PDXDC1, PDXP, PDXP-DT, PDZD2, PDZD7,
PDZRN3, PDZRN4, PEAK1, PEBP1, PEF1, PELO-AS1, PEMT, PER1, PER2, PES1, PET100, PEX1, PEX11B, PEX13, PEX14, PEX16, PEX19, PFAS, PFDN1, PFDN5, PFKFB2, PFKFB3, PFKFB4, PFKM, PGAM1,
PGAP2, PGAP4, PGCKA1, PGD, PGGT1B, PGLS, PGLS-DT, PGM2, PGM2L1, PGM3, PGRMC2, PHACTR1, PHACTR4, PHB1, PHB2, PHC2, PHF12, PHF13, PHF14, PHF19, PHF20, PHF20L1, PHF21B, PHF23, PHF5A,
PHF6, PHF7, PHF8, PHGDH, PHIP, PHKB, PHLDB2, PHLPP1, PHLPP2, PHPT1, PHTF1, PHTF2, PHYH, PHYHD1, PI4K2A, PI4KB, PIAS1, PIAS2, PIAS3, PIBF1, PIDD1, PIF1, PIGA, PIGC, PIGF,
PIGK, PIGL, PIGM, PIGN, PIGU, PIGV, PIH1D1, PIH1D2, PIK3AP1, PIK3C2A, PIK3C2B, PIK3C3, PIK3CA, PIK3CA-DT, PIK3CB, PIK3IP1, PIK3R1, PIK3R2, PIK3R3, PIK3R4, PIK3R5, PIKFYVE, PIM2, PIN1, PIN4,
PINX1, PIP4K2B, PIP4K2C, PIP4P1, PIP5K1A, PIP5K1C, PIPOX, PISD, PISRT1, PITHD1, PITPNA, PITPNB, PITPNM1, PITPNM2, PITRM1, PITX1, PIWIL2, PJA2, PKD2, PKHD1, PKHD1L1, PKIB, PKMYT1, PKN1, PKN2,
PKNOX1, PKP1, PKP3, PLA2G12A, PLA2G12B, PLA2G3, PLA2G4A, PLA2G4C, PLA2G4E-AS1, PLA2G7, PLAA, PLAC1, PLAC8, PLCG1, PLCH1, PLCXD1, PLCXD2, PLCXD3, PLD1, PLD3, PLEC, PLEKHA2, PLEKHA4, PLEKHA7, PLEKHA8,
PLEKHF2, PLEKHG2, PLEKHG5, PLEKHG7, PLEKHH3, PLEKHJ1, PLGRKT, PLK3, PLOD1, PLOD2, PLOD3, PLPP1, PLPP3, PLPP5, PLPP6, PLPPR1, PLPPR2, PLRG1, PLSCR1, PLSCR4, PLTP, PLXDC1, PLXNB1, PLXNB3, PMAIP1,
PMEL, PMF1, PMF1-BGLAP, PMFBP1, PML, PMM1, PMP22, PMPCB, PMS2, PMS2CL, PMS2P3, PMS2P4, PMVK, PNISR, PNKD, PNKP, PNMA1, PNMA8A, PNN, PNPLA3, PNPLA4, PNPLA6, PNPLA8, PNPO, PNRC1,
PNRC1-DT, PNRC2, POC1A, POC1B-GALNT4, POC5, POFUT3, POGK, POGLUT2, POGZ, POLA1, POLD3, POLD4, POLDIP3, POLE3, POLG, POLG-DT, POLK, POLM, POLN, POLQ, POLR1A, POLR1B, POLR1E, POLR1F, POLR1G,
POLR1H, POLR1HASP, POLR2B, POLR2E, POLR2G, POLR2H, POLR2I, POLR2J3-UPK3BL2, POLR2J4, POLR2K, POLR2M, POLR3B, POLR3C, POLR3E, POLR3F, POLR3GL, POLRMT, POM121, POM121C, POMGNT2, PON2, POP1, POP4, POP5, POPDC3,
PORCN, POT1, POTEF, POU2F1, POU2F2, POU2F3, POU6F2, PPAN, PPAN-P2RY11, PPCDC, PPFIA2, PPFIA3, PPFIBP1, PPFIBP2, PPIA, PPIAP63, PPIAP68, PPIE, PPIL6, PPIP5K2, PPM1B, PPM1F, PPM1G, PPM1J, PPM1L,
PPM1N, PPME1, PPP1CB, PPP1R10, PPP1R11, PPP1R12B, PPP1R12C, PPP1R13B-DT, PPP1R13L, PPP1R14B, PPP1R14B-AS1, PPP1R15A, PPP1R15B, PPP1R18, PPP1R35, PPP1R37, PPP1R3D, PPP1R3F, PPP1R7, PPP1R8, PPP1R9B, PPP2CA, PPP2R1A, PPP2R3B, PPP2R3C,
PPP2R5B, PPP2R5D, PPP2R5E, PPP3CB, PPP3CB-AS1, PPP3R1, PPP4R3A, PPP4R3B, PPP4R3B-DT, PPP6R1, PPP6R3, PPRC1, PPT2, PPT2-EGFL8, PPTC7, PPWD1, PQBP1, PRADC1, PRAF2, PRAME, PRAME-AS, PRCC, PRCP, PRDM1, PRDM10,
PRDM10-DT, PRDM15, PRDM2, PRDM4, PRDM6, PRDM9, PRDX4, PRDX5, PRDX6, PREP, PRG4, PRH1, PRH1-PRR4, PRICKLE1, PRICKLE2, PRIM1, PRKAA1, PRKAB2, PRKACA, PRKACB, PRKAG2, PRKAR1A, PRKCG, PRKCH, PRKCI,
PRKCSH, PRKCZ, PRKCZ-DT, PRKD2, PRKDC, PRKG1, PRKRIP1, PRMT1, PRMT5, PRMT5-DT, PRMT7, PRMT9, PROM2, PRORP, PROSER1, PROSER3, PRP4K, PRPF31, PRPF38A, PRPF38B, PRPF4, PRPF40A, PRPF40B, PRPF6, PRPF8,
PRPS1, PRPSAP1, PRPSAP2, PRR11, PRR13, PRR14, PRR14L, PRR15L, PRR18, PRR3, PRR4, PRR5, PRR5-ARHGAP8, PRRC1, PRRC2A, PRRC2C, PRRG2, PRRG4, PRRT1, PRRT2, PRUNE1, PRXL2A, PSD, PSD2-AS1, PSD3,
PSEN1, PSEN2, PSENEN, PSIP1, PSKH1, PSMA1, PSMA2, PSMA2P3, PSMA3, PSMA3-AS1, PSMA5, PSMA6, PSMB3, PSMB4, PSMB6, PSMB7, PSMB8, PSMB9, PSMC1, PSMC2, PSMC3, PSMC4, PSMC5, PSMD1, PSMD10,
PSMD13, PSMD14-DT, PSMD3, PSMD4, PSMD5, PSMD7-DT, PSMD8, PSMD9, PSME2, PSME2P4, PSME3IP1, PSME4, PSMG3, PSMG4, PSORS1C1, PSPH, PSRC1, PSTK, PTAR1, PTBP1, PTBP2, PTCD1, PTCD2, PTCD3, PTCH1,
PTDSS1, PTDSS2, PTEN, PTENP1, PTER, PTGDS, PTGER3, PTGER4, PTGES2, PTGES2-DT, PTGES3, PTGES3L, PTGES3L-AARSD1, PTGR1, PTK2, PTK2B, PTK6, PTMA, PTP4A2, PTPA, PTPN1, PTPN12, PTPN14, PTPN21, PTPN22,
PTPN23, PTPN23-DT, PTPRB, PTPRH, PTPRK, PTRH2, PTRHD1, PTTG1, PUM1, PUM2, PUM3, PUS10, PUS7L, PVT1, PWP1, PWWP2A, PXK, PXMP2, PXMP4, PXN-AS1, PXYLP1, PYCR3, PYDC1, PYM1, PYROXD2,
QARS1, QPCTL, QRICH1, QRSL1, QTMAN, QTRT1, QTRT2, R3HDM1, R3HDM2, RAB11A, RAB11B, RAB11B-AS1, RAB11FIP5, RAB13, RAB14, RAB17-DT, RAB18, RAB20, RAB27A, RAB27B, RAB29, RAB2A, RAB2B, RAB30, RAB30-DT,
RAB33A, RAB33B, RAB33B-AS1, RAB36, RAB37, RAB39A, RAB3A, RAB3C, RAB3D, RAB40C, RAB43, RAB4A, RAB4B, RAB5A, RAB5B, RAB5C, RAB5IF, RAB6A, RAB8B, RABAC1, RABEP2, RABEPK, RABGAP1, RABGAP1L, RABGEF1,
RABGGTA, RABGGTB, RABIF, RABL3, RACGAP1, RACK1, RAD18, RAD21, RAD23A, RAD23B, RAD51, RAD51-AS1, RAD51AP1, RAD51AP2, RAD51B, RAD52, RAD54B, RAD54L, RAD9A, RAD9B, RADX, RAET1G, RAF1, RAI14, RALGAPB,
RALGPS1, RALYL, RAMAC, RANBP10, RANBP2, RANBP3L, RANGAP1, RAP1B, RAPGEF6, RAPGEFL1, RAPH1, RARA, RARG, RARS1, RARS2, RASAL1, RASAL2, RASAL2-AS1, RASAL3, RASIP1, RASL11A, RASSF5, RASSF6, RASSF8, RAVER1,
RB1, RB1CC1, RBBP4, RBBP5, RBBP8, RBBP8NL, RBCK1, RBFOX2, RBIS, RBL1, RBL2, RBM10, RBM12, RBM12B, RBM12B-DT, RBM15, RBM15-AS1, RBM17, RBM18, RBM19, RBM23, RBM25, RBM26, RBM26-AS1, RBM27,
RBM27-POU4F3, RBM28, RBM33, RBM33-DT, RBM39, RBM4, RBM41, RBM42, RBM47, RBM48, RBM5, RBM6, RBM7, RBM8A, RBMS3, RBMX, RBMX2, RBMX2P1, RBMXL1, RBP2, RBPJ, RBSN, RC3H2, RCAN1, RCAN2,
RCC1, RCC1L, RCC2, RCCD1, RCHY1, RCN1, RCN2, RCN3, RCOR3, RDH10, RDH11, RDH12, RDH13, RDH14, RDH5, RDM1, RECQL, RECQL5, REEP6, REL, RELA, RELCH, RELL1, RELN, REM2,
REP15, REPIN1, RER1, RERE, RERG-AS1, RERGL, RESF1, REST, RETREG1-AS1, RETSAT, REXO1, REXO2, REXO4, REXO5, RFC3, RFC4, RFESD, RFFL, RFK, RFPL2, RFTN1, RFWD3, RFX1, RFX2, RFX4,
RFX5, RFXANK, RFXAP, RGL2, RGMB, RGMB-AS1, RGR, RGS14, RGS16, RGS22, RGS5, RGS9, RHBDD2, RHBDD3, RHBDF1, RHBDL2, RHCE, RHEB, RHOA, RHOBTB2-AS1, RHOC, RHOH, RHOT1, RHOV, RHPN1-AS1,
RIBC1, RIBC2, RIC8A, RIC8B, RIDA, RIF1, RIGI, RILP, RIMOC1, RIOK1, RIOK2, RIOK3, RIOX1, RIOX2, RIPK1, RITA1, RLF, RLIM, RMDN1, RMI1, RMND1, RMND5A, RMP64, RMRP, RN7SK,
RN7SKP114, RN7SKP220, RN7SKP260, RN7SKP278, RN7SKP38, RN7SKP40, RN7SL1, RN7SL181P, RN7SL2, RN7SL20P, RN7SL3, RN7SL342P, RN7SL346P, RN7SL361P, RN7SL383P, RN7SL444P, RN7SL446P, RN7SL496P, RN7SL499P, RN7SL525P, RN7SL688P, RN7SL736P, RN7SL784P, RN7SL849P, RNA5SP146,
RNA5SP202, RNA5SP21, RNA5SP432, RNA5SP456, RNA5SP91, RNASEK, RNASEK-C17orf49, RNASEL, RND1, RNF10, RNF111, RNF115, RNF122, RNF123, RNF125, RNF13, RNF138, RNF139, RNF139-DT, RNF144B, RNF146, RNF167, RNF169, RNF181, RNF185,
RNF187, RNF19A, RNF19B, RNF2, RNF20, RNF213-AS1, RNF217, RNF217-AS1, RNF220, RNF225, RNF26, RNF31, RNF32-DT, RNF38, RNF4, RNF41, RNF43, RNF44, RNF5, RNF6, RNF7, RNFT1-DT, RNFT2, RNGTT, RNMT,
RNPEP, RNPEPL1, RNU1-1, RNU1-103P, RNU1-108P, RNU1-2, RNU1-8P, RNU11, RNU12, RNU2-17P, RNU2-19P, RNU2-2, RNU2-37P, RNU2-4P, RNU2-63P, RNU4-1, RNU4-2, RNU4-26P, RNU4-67P, RNU4-75P, RNU4ATAC, RNU5A-1, RNU5A-8P, RNU5B-1, RNU5D-1,
RNU5E-1, RNU5E-4P, RNU5E-6P, RNU5F-1, RNU6-1, RNU6-1055P, RNU6-111P, RNU6-1148P, RNU6-1250P, RNU6-1276P, RNU6-161P, RNU6-2, RNU6-204P, RNU6-240P, RNU6-301P, RNU6-319P, RNU6-433P, RNU6-436P, RNU6-559P, RNU6-628P, RNU6-664P, RNU6-665P, RNU6-7, RNU6-702P, RNU6-742P,
RNU6-781P, RNU6-784P, RNU6-795P, RNU6-8, RNU6-826P, RNU6-844P, RNU6-858P, RNU6-9, RNU6-919P, RNU6-92P, RNU6-947P, RNU6-956P, RNU6-965P, RNU6-999P, RNU6ATAC, RNU7-1, RNU7-195P, RNU7-27P, RNVU1-14, RNVU1-15, RNVU1-18, RNVU1-19, RNVU1-2, RNVU1-21, RNVU1-22,
RNVU1-23, RNVU1-26, RNVU1-27, RNVU1-28, RNVU1-2A, RNVU1-3, RNVU1-31, RNVU1-34, RNVU1-4, RNVU1-6, RNVU1-7, RNY1, RNY3, RNY3P11, RNY3P2, RNY4, RO60, ROBO1, ROBO2, ROCK1, ROCK2, ROGDI, ROR1, RORA-AS1, RP1,
RP9, RPA1, RPA2, RPA3, RPAIN, RPAP2, RPF1, RPF2, RPGRIP1L, RPIA, RPL11, RPL12, RPL12P34, RPL13, RPL13A, RPL14, RPL15, RPL17, RPL17-C18orf32, RPL17P31, RPL18, RPL18A, RPL18P4, RPL19, RPL21,
RPL21P116, RPL21P42, RPL21P59, RPL21P93, RPL22, RPL22L1, RPL23, RPL23A, RPL23AP79, RPL23AP8, RPL24, RPL26, RPL26L1, RPL26L1-AS1, RPL27, RPL27A, RPL28, RPL29, RPL30, RPL30P9, RPL31, RPL32, RPL32P27, RPL32P3, RPL34,
RPL34-DT, RPL35, RPL35A, RPL35AP18, RPL36, RPL36A, RPL36A-HNRNPH2, RPL37, RPL37A, RPL37A-DT, RPL38, RPL39L, RPL4, RPL41, RPL5, RPL6, RPL7, RPL7A, RPL7AP26, RPL7AP47, RPL7AP74, RPL7L1, RPL7P30, RPL9, RPL9P15,
RPLP0, RPLP2, RPN1, RPN2, RPP14, RPP38, RPP40, RPPH1, RPRD1B, RPS10, RPS11, RPS12, RPS13, RPS14, RPS15A, RPS15P2, RPS16, RPS16P2, RPS18, RPS19, RPS19BP1, RPS2, RPS20, RPS20P28, RPS20P29,
RPS23, RPS23P10, RPS23P9, RPS24, RPS24P12, RPS25, RPS26, RPS27, RPS27A, RPS29, RPS3, RPS3A, RPS4X, RPS4XP15, RPS4Y1, RPS5, RPS6, RPS6KA1, RPS6KA4, RPS6KA5, RPS6KB1, RPS6KB2, RPS7, RPS8, RPS9,
RPSA, RPSAP54, RPTOR, RPUSD2, RPUSD3, RPUSD4, RRAGC-DT, RRAS, RRAS2, RRN3, RRP12, RRP15, RRP36, RRP7BP, RRP9, RRS1, RRS1-DT, RSBN1, RSBN1L, RSF1, RSL24D1, RSPH1-DT, RSPH14, RSPH3, RSPH4A,
RSPO2, RSPRY1, RSRC1, RSRC2, RSRP1, RSU1, RTBDN, RTEL1, RTEL1-TNFRSF6B, RTF1, RTKN, RTN4, RTN4IP1, RTN4R, RTN4RL2, RTRAF, RTTN, RUFY3, RUMY1, RUMY2, RUNDC1, RUNDC3A, RUNDC3B, RUSC1, RUVBL1,
RUVBL1-AS1, RUVBL2, RWDD1, RWDD2A, RXFP4, RXYLT1, RYR2, S100A10, S100A11, S100A4, SAC3D1, SACK1D, SACM1L, SACS, SAE1, SAMD10, SAMD13, SAMD3, SAMD4B, SAMD9, SAMHD1, SAMM50, SANBR, SAP18, SAP30,
SAP30-DT, SAP30BP, SAPCD2, SAR1B, SARM1, SARS2, SART1, SASH1, SASS6, SAT1, SAT1-DT, SAT2, SATB1, SATB2, SAXO3, SAXO4, SBDS, SBDSP1, SBF2, SBK1, SBNO1, SBNO2, SC5D, SCAF11, SCAI,
SCAMP1, SCAMP1-AS1, SCAMP2, SCAMP3, SCAMP4, SCAMP5, SCAND1, SCAP, SCAPER, SCARNA16, SCARNA2, SCAT8, SCD, SCFD1, SCFD2, SCG3, SCGB1D2, SCIN, SCLT1, SCMH1, SCN1A, SCN2A, SCN3A, SCN4B, SCNN1A,
SCO1, SCOC, SCP2, SCRIB, SCRN3, SCYL2, SCYL3, SDAD1, SDCBP2-AS1, SDE2, SDF2, SDHAF1, SDHAF3, SDHAP2, SDHAP3, SDHB, SDHC, SDHD, SDK1, SDR39U1, SEC14L1, SEC14L2, SEC22B, SEC23A, SEC23B,
SEC23IP, SEC24C, SEC24D, SEC31A, SEC61B, SEC61G, SEC61G-DT, SEC62, SEC63, SECISBP2L, SEL1L, SELENOF, SELENOH, SELENOI, SELENOK, SELENOM, SELENOP, SELENOS, SELENOT, SELL, SEM1, SEMA3B, SEMA3C, SEMA4B, SEMA4F,
SEMA5B, SEMA6A, SEMA6C, SENP1, SENP3, SEPSECS, SEPTIN12, SEPTIN2, SEPTIN4, SEPTIN4-AS1, SEPTIN7, SEPTIN7-DT, SEPTIN7P13, SEPTIN7P2, SEPTIN8, SEPTIN9, SERBP1, SERF2, SERINC1, SERINC2, SERINC3, SERINC5, SERP1, SERPINB6, SERPINH1,
SERPINI1, SERTAD1, SESN1, SESN2, SESN3, SET, SETD1A, SETD3, SETD5, SETD6, SETD9, SETDB1, SETDB2, SETMAR, SETX, SEZ6, SEZ6L2, SF1, SF3A2, SF3A3, SF3B1, SF3B3, SF3B4, SF3B5, SF3B6,
SFPQ, SFSWAP, SFTPC, SFXN3, SFXN5, SGF29, SGK1, SGK3, SGO1, SGPP1, SGSM2, SGTB, SH2B1, SH2D3A, SH2D3C, SH2D4A, SH3BGRL, SH3BP2, SH3BP5L, SH3D19, SH3GL1, SH3GL3, SH3RF2, SH3TC1, SHANK1,
SHARPIN, SHB, SHBG, SHC1, SHC4, SHF, SHISA4, SHKBP1, SHLD1, SHLD2, SHLD3, SHMT1, SHOC2, SHPK, SHPRH, SHROOM3, SIGLECL1, SIGMAR1, SIK2, SIKE1, SIL1, SIN3A, SIN3B, SINHCAF, SIPA1L1-AS1,
SIRAL1, SIRAL2, SIRT2, SIRT3, SIRT4, SIRT6, SIX4, SKA2, SKAP2, SKIC2, SKIC3, SKIDA1, SLAIN2, SLC11A2, SLC12A5, SLC14A2, SLC15A4, SLC16A14, SLC16A3, SLC16A6, SLC17A4, SLC17A7, SLC18B1, SLC19A2, SLC19A3,
SLC1A1, SLC1A3, SLC1A3-AS1, SLC1A4, SLC1A5, SLC20A1, SLC20A2, SLC22A10, SLC22A11, SLC22A23, SLC22A4, SLC22A5, SLC23A2, SLC24A1, SLC25A11, SLC25A13, SLC25A14, SLC25A18, SLC25A19, SLC25A23, SLC25A24, SLC25A25, SLC25A27, SLC25A28, SLC25A30,
SLC25A32, SLC25A35, SLC25A36, SLC25A40, SLC25A42, SLC25A44, SLC25A45, SLC25A51, SLC26A11, SLC26A2, SLC26A3, SLC26A6, SLC26A7, SLC27A1, SLC27A5, SLC28A2-AS1, SLC2A1, SLC2A1-DT, SLC2A12, SLC2A6, SLC2A8, SLC2A9-AS1, SLC30A10, SLC30A5, SLC30A6,
SLC30A6-DT, SLC30A7, SLC31A1, SLC31A2, SLC33A1, SLC35A1, SLC35A5, SLC35B1, SLC35B4, SLC35D2, SLC35E1, SLC35F2, SLC35F5, SLC35H1, SLC37A1, SLC37A4, SLC38A11, SLC38A6, SLC38A7, SLC38A9, SLC39A1, SLC39A10, SLC39A13, SLC39A14, SLC39A2,
SLC39A3, SLC39A6, SLC39A8, SLC3A2, SLC41A1, SLC41A2, SLC44A4, SLC45A4, SLC49A4, SLC4A1AP, SLC4A2, SLC4A7, SLC50A1, SLC51A, SLC52A3, SLC5A4-AS1, SLC60A1, SLC60A2, SLC60A2-DT, SLC61A1, SLC6A15, SLC6A9, SLC7A11, SLC7A7, SLC7A8,
SLC9A1, SLC9A5, SLC9A6, SLC9A9, SLCO2B1, SLCO5A1, SLCO5A1-AS1, SLEAR, SLFN5, SLIRP, SLIT2, SLITRK6, SLMAP, SLU7, SLX4IP, SMAD1, SMAD2, SMAD6, SMAD7, SMAP1, SMAP2, SMARCA2, SMARCAL1, SMARCC1, SMARCC2,
SMARCD1, SMARCD2, SMC1A, SMC1B, SMC2, SMC3, SMC4, SMCR8, SMG1, SMG5, SMG7, SMG7-AS1, SMG8, SMG9, SMIM12, SMIM13, SMIM15, SMIM19, SMIM26, SMIM28, SMIM31, SMIM47, SMIM5, SMIM7, SMKR1,
SMLR1, SMNDC1, SMPD2, SMPD3, SMPD4BP, SMPDL3B, SMTN, SMU1, SMUG1, SMURF1, SMURF2, SMYD3, SNAI1, SNAI3-AS1, SNAP23, SNAP47, SNAP91, SNAPC1, SND1, SNED1, SNHG1, SNHG10, SNHG17, SNHG19, SNHG20,
SNHG25, SNHG26, SNHG29, SNHG3, SNHG32, SNHG33, SNHG5, SNHG8, SNIP1, SNORA13, SNORA21, SNORA24, SNORA50C, SNORA73A, SNORA78, SNORA80B, SNORA84, SNORD101, SNORD104, SNORD118, SNORD12C, SNORD13, SNORD15A, SNORD2, SNORD25,
SNORD26, SNORD27, SNORD3D, SNORD42B, SNORD45C, SNORD46, SNORD48, SNORD49A, SNORD54, SNORD55, SNORD58B, SNORD59A, SNORD60, SNORD63, SNORD94, SNORD95, SNPH, SNRNP200, SNRNP35, SNRNP40, SNRNP48, SNRNP70, SNRPA, SNRPA1, SNRPB,
SNRPB2, SNRPC, SNRPD2, SNRPD3, SNRPE, SNRPEP8, SNRPF, SNRPF-DT, SNRPG, SNTB2, SNU13, SNUPN, SNW1, SNX1, SNX10, SNX11, SNX12, SNX13, SNX16, SNX17, SNX18, SNX21, SNX22, SNX24, SNX25,
SNX27, SNX29, SNX4, SNX8, SOCS3, SOD2, SOD3, SON, SORBS3, SORCS1, SOS1, SOWAHD, SOX2, SOX2-OT, SOX5, SOX6, SOX9, SOX9-AS1, SP1, SP2, SPACA5, SPACA6, SPAG1, SPAG16, SPAG17,
SPAG4, SPAG7, SPAG8, SPAG9, SPAST, SPATA1, SPATA13, SPATA16, SPATA17, SPATA20, SPATA41, SPATA6, SPATA7, SPATC1L, SPATS2L, SPC24, SPC25, SPCS1, SPCS2, SPCS3, SPDEF, SPECC1, SPECC1-DT, SPEF1, SPEF2,
SPEN, SPG11, SPHK2, SPICE1, SPIN4, SPINDOC, SPINT2, SPIRE1, SPIRE2, SPN, SPNS2, SPOCD1, SPOPL, SPOUT1, SPPL2B, SPRED2, SPRED3, SPRING1, SPRR2C, SPRTN, SPRY1, SPRY4, SPRYD7, SPSB3, SPTAN1,
SPTBN4, SPTLC1, SPTLC2, SPTSSB, SPTY2D1, SQSTM1, SRA1, SRBD1, SRC, SRD5A1, SRD5A3-AS1, SREBF1, SREBF2, SREK1IP1, SRF, SRFBP1, SRGAP1, SRGAP2, SRGAP2C, SRI, SRP14, SRP14-DT, SRP19, SRP54, SRP72,
SRP9, SRPRA, SRPRB, SRRM1, SRRM2, SRRM4, SRSF1, SRSF10, SRSF3, SRSF4, SRSF5, SRSF6, SRSF7, SRSF8, SRXN1, SS18L2, SSBP1, SSBP4, SSR2, SSR3, SSR4, SSR4P1, SSRP1, SSX2IP, SSX3,
ST13, ST18-AS3, ST3GAL1, ST3GAL2, ST3GAL5, ST3GAL6, ST6GAL1, ST6GALNAC2, ST7-OT4, ST8SIA1, ST8SIA4, ST8SIA6-AS1, STAG1, STAG2, STAG3, STAG3L3, STAG3L4, STAG3L5P, STAMBP, STAMBPL1, STAP2, STARD10, STARD13, STARD3, STARD3NL,
STARD4, STARD7, STAT2, STAT3, STAT4, STAT6, STAU1, STC2, STEAP2, STEEP1, STIL, STIM1, STIM2, STIM2-AS1, STING1, STIP1, STK11IP, STK25, STK35, STK38, STK38L, STK40, STMN3, STMND1, STN1,
STOML1, STOML2, STPG1, STRADA, STRADB, STRAP, STRIP1, STRIP2, STRN3, STRN4, STT3A, STT3A-AS1, STUM, STX10, STX12, STX16, STX16-NPEPL1, STX18, STX18-AS1, STX19, STX2, STX3, STX4, STX6, STX7,
STX8, STXBP1, STXBP3, STXBP4, STXBP5-AS1, STXBP5L, STYK1, STYX, SUB1, SUCLG1, SUCNR1, SUGCT, SUGP1, SUGT1, SUGT1-DT, SUGT1P1, SULF1, SULF2, SULT2B1, SULT6B1, SUMO2, SUN2, SUOX, SUPT16H, SUPT4H1,
SUPT5H, SUPT6H, SUPT7L, SUPV3L1, SUSD1, SUV39H2, SVIL, SVIL-AS1, SVOP, SWAP70, SWI5, SWSAP1, SWT1, SYAP1, SYBU, SYCE3, SYCP3, SYF2, SYMPK, SYNE1, SYNE4, SYNGAP1, SYNGR4, SYNJ2BP, SYNJ2BP-COX16,
SYNPR, SYNRG, SYPL2, SYS1, SYS1-DBNDD2, SYT11, SYT12, SYT3, SYT4, SYT5, SYT7, SYT9-AS1, SYTL1, SYVN1, SZRD1, TAB2, TAB3, TACC3, TACO1, TACR1-AS1, TADA1, TADA2A, TADA3, TAF1, TAF10,
TAF11, TAF12, TAF15, TAF1B, TAF1D, TAF2, TAF3, TAF5, TAF6, TAF6L, TAF8, TAFA2, TAGAP-AS1, TAGLN2, TAMM41, TANC1, TANGO6, TANK, TAOK1, TAPBPL, TAPT1, TARBP2, TARDBP, TARS1, TARS2,
TAS1R1, TASOR, TASOR2, TASP1, TAT-AS1, TATDN2, TATDN3, TAX1BP1-AS1, TAX1BP3, TBC1D1, TBC1D10B, TBC1D12, TBC1D15, TBC1D17, TBC1D19, TBC1D20, TBC1D22A, TBC1D23, TBC1D25, TBC1D2B, TBC1D31, TBC1D3P7, TBC1D4, TBC1D5, TBC1D8B,
TBC1D9, TBCB, TBCCD1, TBCK, TBL1X, TBL1Y, TBL2, TBL3, TBPL1, TBR1, TBX15, TBX18, TBX3, TBX6, TBXAS1, TCAF1, TCAM1P, TCEA2, TCEAL8, TCEANC2, TCERG1, TCF12, TCF19, TCF25, TCF3,
TCF4, TCF7, TCF7L2, TCHP, TCOF1, TCP1, TCP11L1, TCTA, TCTN3, TDG, TDP1, TDRD10, TDRD3, TDRKH, TDRKH-AS1, TEAD4, TECR, TEDC1, TEF, TEFM, Telomerase-vert, TENT2, TENT4B, TENT5A, TENT5B,
TEPSIN, TERC, TERF1, TERF2, TESK2, TET2, TEX19, TEX2, TEX261, TEX38, TEX48, TFAP2A, TFB1M, TFB2M, TFDP2, TFE3, TFEB, TFG, TFIP11, TFIP11-DT, TFPT, TFRC, TGFB1I1, TGFB3, TGIF1,
TGILR, THADA, THAP1, THAP10, THAP11, THAP12, THAP2, THAP5, THAP6, THAP7, THAP7-AS1, THAP8, THAP9, THAP9-AS1, THBS3, THNSL1, THOC5, THRAP3, THRB, THTPA, THUMPD1, THUMPD3-AS1, TIA1, TIAL1, TICRR,
TIGD4, TIMM10, TIMM13, TIMM17A, TIMM17B, TIMM22, TIMM23, TIMM23B, TIMM29, TIMM44, TIMM8A, TIMM8B, TIMM9, TIMMDC1, TIMP1, TINAGL1, TINF2, TIPARP, TIPIN, TIPRL, TIRAP-AS1, TJP2, TK1, TK2, TLCD1,
TLCD4, TLCD4-RWDD3, TLCD5, TLE1, TLE3, TLE4, TLL1, TLN1, TLNRD1, TLR10, TLX1, TLX1NB, TLX2, TM2D1, TM2D2, TM4SF5, TM7SF2, TM9SF2, TM9SF3, TM9SF4, TMA7, TMBIM6, TMC1, TMC3, TMC4,
TMCC2, TMCO1, TMCO4, TMED1, TMED10, TMED4, TMED7, TMED7-TICAM2, TMEM101, TMEM102, TMEM105, TMEM108, TMEM109, TMEM109-DT, TMEM115, TMEM116, TMEM117, TMEM125, TMEM126A, TMEM126B, TMEM129, TMEM131, TMEM132A, TMEM134, TMEM138,
TMEM143, TMEM14C, TMEM150A, TMEM150C, TMEM160, TMEM161A, TMEM161B, TMEM161B-DT, TMEM165, TMEM167B, TMEM168, TMEM17, TMEM170A, TMEM179B, TMEM18, TMEM183A, TMEM184C, TMEM186, TMEM192, TMEM198, TMEM198B, TMEM200A, TMEM203, TMEM205, TMEM208,
TMEM209, TMEM218, TMEM231, TMEM232, TMEM234, TMEM242, TMEM243, TMEM245, TMEM248, TMEM25, TMEM256, TMEM258, TMEM259, TMEM260, TMEM30A-DT, TMEM33, TMEM38A, TMEM39A, TMEM39B, TMEM41B, TMEM43, TMEM50B, TMEM51, TMEM51-AS1, TMEM52,
TMEM53, TMEM59, TMEM60, TMEM62, TMEM67, TMEM69, TMEM70, TMEM79, TMEM86A, TMEM9, TMEM94, TMEM97, TMEM9B, TMF1, TMOD1, TMOD3, TMPO, TMPO-AS1, TMPOP2, TMPPE, TMPRSS4, TMSB4XP4, TMT1A, TMT1B, TMTC2,
TMTC3, TMUB2, TMX1, TMX2, TMX2-CTNND1, TMX3, TMX4, TNC, TNFAIP1, TNFAIP8, TNFRSF10B, TNFRSF11B, TNFSF18, TNFSF9, TNK1, TNKS, TNKS2, TNNI3, TNPO1, TNPO3, TNR, TNRC18, TNRC6A, TNRC6B, TNRC6C,
TNS2, TNS2-AS1, TNS4, TOB1, TOB1-AS1, TOB2, TOGARAM1, TOGARAM2, TOM1L2, TOMM20, TOMM40, TOMM40L, TOMM5, TOMM6, TOMM7, TOMM70, TONSL, TOP1, TOP1MT, TOP3A, TOP3B, TOP6BL, TOPORS, TOR1A, TOR1AIP1,
TOR1AIP2, TOR1B, TOR2A, TOR3A, TOX4, TP53, TP53BP1, TP53INP2, TP53RK, TPBG, TPCN1, TPCN2, TPD52L1, TPD52L2, TPGS1, TPGS2, TPH2, TPI1P2, TPM3, TPM3P9, TPM4, TPP1, TPP2, TPRA1, TPRKB,
TPST1, TPX2, TRA2A, TRA2B, TRADD, TRAF3IP2, TRAF4, TRAF5, TRAF7, TRAFD1, TRAIP, TRAK1, TRAK2, TRANK1, TRAPPC1, TRAPPC11, TRAPPC12, TRAPPC13, TRAPPC2B, TRAPPC2L, TRAPPC3, TRAPPC4, TRAPPC5, TRAPPC6A, TRAPPC6B,
TRAPPC9, TRAV13-1, TRAV40, TRAV41, TRBV14, TRBV20-1, TRBV29OR9-2, TRBV7-4, TRBV8-1, TRCR1, TRD-AS1, TRERF1, TREX1, TRGJP, TRGV1, TRGV7, TRIB1, TRIB3, TRIM11, TRIM16, TRIM21, TRIM23, TRIM24, TRIM26, TRIM28,
TRIM3, TRIM34, TRIM35, TRIM39, TRIM4, TRIM41, TRIM45, TRIM46, TRIM5, TRIM54, TRIM62, TRIM69, TRIM7, TRIM9, TRIOBP, TRIP10, TRIP12, TRIQK, TRMT10A, TRMT10C, TRMT112, TRMT13, TRMT1L, TRMT2B, TRMT5,
TRMT6, TRMT61B, TRNAU1AP, TRNP1, TRNT1, TROAP, TRPC1, TRPM2, TRPS1, TRUB1, TRUB2, TSACC, TSC1, TSC22D1, TSC22D2, TSC22D3, TSC22D4, TSEN15, TSEN2, TSEN34, TSEN54, TSFM, TSG101, TSHZ1, TSLIG1,
TSLIG2, TSLIG3B, TSLIG3C, TSNAX, TSNAX-DISC1, TSNAX-DT, TSNAXIP1, TSPAN1, TSPAN13, TSPAN19, TSPAN3, TSPAN31, TSPAN33, TSPAN8, TSPAN9, TSPOAP1-AS1, TSPYL1, TSPYL2, TSR1, TSR2, TSSC4, TSSK6, TST, TSTD2, TSTD3,
TTBK2, TTC1, TTC13, TTC19, TTC23, TTC28, TTC28-AS1, TTC29, TTC31, TTC32, TTC33, TTC36-AS1, TTC38, TTC39A, TTC39A-AS1, TTC41P, TTC6, TTC9C, TTF1, TTF2, TTI1, TTI2, TTK, TTL, TTLL1,
TTLL11, TTLL5, TTLL6, TTLL7, TTYH2, TTYH3, TUBA1A, TUBA1B, TUBA3FP, TUBA4A, TUBAP11, TUBB, TUBB4B, TUBD1, TUBE1, TUBG2, TUFM, TUFT1, TUSC2, TUT1, TVP23B, TWIST1, TWNK, TXLNA, TXLNG,
TXNDC11, TXNDC12, TXNDC16, TXNIP, TXNL1, TXNL4B, TXNRD1, TYK2, TYMP, TYMS, TYSND1, TYW1, TYW1B, TYW2, TYW3, U2AF1L4, U2AF2, U2SURP, U2SURP-AS1, U47924.2, U95743.1, UACA, UAP1, UBA1, UBA52,
UBAC2-AS1, UBALD2, UBAP1, UBAP2, UBAP2L, UBASH3B, UBB, UBC, UBE2B, UBE2C, UBE2D2, UBE2D3, UBE2E3, UBE2F, UBE2F-SCLY, UBE2FP3, UBE2G1, UBE2H, UBE2I, UBE2I-AS1, UBE2S, UBE2T, UBE2V1, UBE2W, UBE2Z,
UBE3B, UBE3C, UBE3D, UBE4A, UBE4B, UBFD1, UBIAD1, UBL7, UBL7-DT, UBN1, UBN2, UBOX5, UBP1, UBQLN1, UBQLN1-AS1, UBQLN4, UBR1, UBR2, UBR5, UBTF, UBXN11, UBXN6, UBXN7, UBXN7-AS1, UCHL5,
UCKL1, UEVLD, UFC1, UFD1, UFM1, UGDH, UGDH-AS1, UGGT2, UGT1A1, UGT2B10, UGT2B11, UGT2B28, UGT2B7, UGT8, UHMK1, UIMC1, ULBP2, ULK2, ULK3, ULK4, UMAD1, UMODL1, UMPS, UNC13A, UNC45A,
UNC79, UNK, UPF3A, UPF3B, UPK2, UPK3A, UPP1, UQCC1, UQCC2, UQCC4, UQCC6, UQCR10, UQCR11, UQCRB, UQCRC2, UQCRFS1, UQCRH, UQCRQ, USF1, USF3, USH2A, USO1, USP1, USP10, USP12,
USP2, USP2-AS1, USP20, USP21, USP27X, USP27X-DT, USP30, USP33, USP35, USP36, USP37, USP38, USP39, USP40, USP43, USP45, USP46, USP49, USP5, USP53, USP54, USP6NL-AS1, USP8, USPL1, UTP11,
UTP14A, UTP18, UTP20, UTP23, UTP3, UTP4, UTP6, UVRAG, VAC14, VAMP1, VAMP3, VAMP4, VAMP7, VAPA, VARS2, VASH2, VASP, VAV1, VAV2, VAV3, VBP1, VCP, VCPIP1, VDR, VEGFA,
VEZT, VGF, VGLL4, VIM, VIM-AS1, VIPAS39, VIPR1, VIRMA, VIRMA-DT, VKORC1, VLDLR-AS1, VMP1, VNN2, VPS13A, VPS13B, VPS13B-DT, VPS13D, VPS25, VPS26A, VPS26B, VPS26C, VPS28, VPS29, VPS33A, VPS33B,
VPS33B-DT, VPS35, VPS36, VPS37C, VPS41, VPS45, VPS4B, VPS50, VPS51, VPS52, VPS72, VPS8, VPS9D1, VRK1, VRK3, VRTN, VSIG10, VSIG10L, VSX1, VTA1, VTI1A, VTN, VTRNA1-1, VWA2, VWA3B,
VWA5A, VWA7, VWA8, VWC2L, VXN, WAC, WARS2-AS1, WASF1, WASF2, WASHC3, WASHC4, WASHC5, WASL, WBP1, WBP11, WBP2, WBP2NL, WDCP, WDFY1, WDFY2, WDFY3, WDPCP, WDR1, WDR11, WDR11-DT,
WDR13, WDR19, WDR20, WDR24, WDR27, WDR3, WDR36, WDR37, WDR4, WDR43, WDR48, WDR54, WDR59, WDR5B, WDR5B-DT, WDR6, WDR62, WDR64, WDR7, WDR70, WDR74, WDR75, WDR77, WDR81, WDR82,
WDR83, WDR83OS, WDR89, WDR91, WEE2-AS1, WHAMM, WHR1, WIZ, WLS, WNK1, WNT2B, WRAP53, WRAP73, WRNIP1, WTAP, WTAPP1, WWC1, WWC2, WWC2-AS2, WWOX, WWP1, WWTR1, WWTR1-AS1, XAB2, XBP1,
XDH, XKR6, XPC, XPNPEP3, XPO1, XPO5, XPO6, XPO7, XPOT, XPR1, XRCC3, XRCC5, XRCC6, XRRA1, YAE1, YAF2, YAP1, YARS1, YARS2, YBX1, YBX2, YBX3, YIF1A, YIF1B, YIPF2,
YIPF4, YJU2, YKT6, YLPM1, YME1L1, YOD1, YPEL5, YTHDC1, YWHAE, YWHAG, YWHAQ, YWHAZ, Y_RNA, Z82214.1, Z82244.2, Z93241.1, Z93930.2, Z93930.3, Z95114.4, Z99572.1, ZBBX, ZBED11, ZBED5, ZBED5-AS1, ZBED6,
ZBED8, ZBED8L, ZBTB10, ZBTB11, ZBTB11-AS1, ZBTB20, ZBTB20-AS1, ZBTB20-AS4, ZBTB25, ZBTB26, ZBTB3, ZBTB35, ZBTB37, ZBTB4, ZBTB40, ZBTB41, ZBTB43, ZBTB45, ZBTB5, ZBTB6, ZBTB7B, ZBTB8A, ZC2HC1A, ZC2HC1C, ZC3H10,
ZC3H11A, ZC3H12C, ZC3H13, ZC3H15, ZC3H6, ZC3HAV1L, ZC3HC1, ZC4H2, ZCCHC14, ZCCHC17, ZCCHC24, ZCCHC4, ZCCHC7, ZCCHC8, ZCWPW1, ZDHHC1, ZDHHC11B, ZDHHC12, ZDHHC16, ZDHHC24, ZDHHC3, ZDHHC5, ZDHHC6, ZDHHC7, ZDHHC9,
ZFAND2B, ZFAND3, ZFAND3-DT, ZFAND5, ZFAND6, ZFAS1, ZFAT, ZFC3H1, ZFHX2, ZFHX3, ZFHX4, ZFP1, ZFP28, ZFP28-DT, ZFP30, ZFP36L1, ZFP64, ZFP69B, ZFP91, ZFPM1, ZFPM2, ZFY, ZFYVE1, ZFYVE16, ZFYVE19,
ZFYVE21, ZFYVE26, ZGRF1, ZKSCAN2, ZKSCAN2-DT, ZKSCAN3, ZKSCAN4, ZKSCAN5, ZMAT2, ZMAT5, ZMIZ2, ZMPSTE24, ZMYM2, ZMYM3, ZMYM4, ZMYM5, ZMYND10, ZMYND8, ZNF100, ZNF106, ZNF107, ZNF112, ZNF12, ZNF133, ZNF134,
ZNF136, ZNF138, ZNF14, ZNF140, ZNF141, ZNF142, ZNF143, ZNF143-AS1, ZNF146, ZNF148, ZNF155, ZNF16, ZNF165, ZNF169, ZNF17, ZNF174, ZNF175, ZNF182, ZNF184, ZNF189, ZNF19, ZNF195, ZNF20, ZNF200, ZNF205,
ZNF207, ZNF211, ZNF212, ZNF213, ZNF213-AS1, ZNF217, ZNF219, ZNF221, ZNF223, ZNF224, ZNF225, ZNF225-AS1, ZNF226, ZNF227, ZNF229, ZNF230, ZNF230-DT, ZNF233, ZNF234, ZNF239, ZNF24, ZNF248, ZNF25, ZNF25-DT, ZNF250,
ZNF251, ZNF252P, ZNF252P-AS1, ZNF253, ZNF254, ZNF256, ZNF257, ZNF260, ZNF263, ZNF264, ZNF267, ZNF268, ZNF271P, ZNF273, ZNF276, ZNF277, ZNF277-AS1, ZNF280A, ZNF280C, ZNF281, ZNF283, ZNF284, ZNF285, ZNF286A, ZNF292,
ZNF3, ZNF300, ZNF302, ZNF304, ZNF321P, ZNF322, ZNF326, ZNF329, ZNF331, ZNF335, ZNF337, ZNF337-AS1, ZNF33A, ZNF341-AS1, ZNF343, ZNF350, ZNF354C, ZNF37A, ZNF37BP, ZNF382, ZNF384, ZNF385A, ZNF385B, ZNF391, ZNF394,
ZNF395, ZNF397, ZNF408, ZNF416, ZNF417, ZNF418, ZNF419, ZNF420, ZNF425, ZNF426, ZNF426-DT, ZNF428, ZNF429, ZNF43, ZNF430, ZNF431, ZNF432, ZNF433, ZNF433-AS1, ZNF436, ZNF436-AS1, ZNF438, ZNF44, ZNF440, ZNF441,
ZNF442, ZNF443, ZNF444, ZNF446, ZNF449, ZNF45, ZNF451, ZNF460, ZNF460-AS1, ZNF461, ZNF462, ZNF471, ZNF473, ZNF473-AS1, ZNF48, ZNF480, ZNF484, ZNF487, ZNF490, ZNF492, ZNF493, ZNF500, ZNF502, ZNF503, ZNF503-AS2,
ZNF510, ZNF511, ZNF512, ZNF518A, ZNF519, ZNF524, ZNF529, ZNF530, ZNF536, ZNF543, ZNF546, ZNF547, ZNF550, ZNF551, ZNF552, ZNF555, ZNF556, ZNF558, ZNF559, ZNF559-ZNF177, ZNF562, ZNF563, ZNF564, ZNF565, ZNF567,
ZNF569, ZNF57, ZNF570, ZNF572, ZNF574, ZNF575, ZNF578, ZNF580, ZNF581, ZNF582, ZNF582-DT, ZNF583, ZNF584, ZNF585A, ZNF585B, ZNF586, ZNF587B, ZNF589, ZNF595, ZNF597, ZNF599, ZNF600, ZNF605, ZNF608, ZNF609,
ZNF610, ZNF611, ZNF619, ZNF620, ZNF621, ZNF622, ZNF623, ZNF625, ZNF627, ZNF639, ZNF646, ZNF649, ZNF652, ZNF653, ZNF654, ZNF66, ZNF664, ZNF665, ZNF667, ZNF667-AS1, ZNF668, ZNF669, ZNF670, ZNF670-ZNF695, ZNF672,
ZNF674, ZNF674-AS1, ZNF675, ZNF678, ZNF680, ZNF681, ZNF682, ZNF687, ZNF687-AS1, ZNF689, ZNF69, ZNF691, ZNF691-DT, ZNF692, ZNF692-DT, ZNF695, ZNF699, ZNF700, ZNF704, ZNF706, ZNF708, ZNF713, ZNF714, ZNF716, ZNF718,
ZNF721, ZNF724, ZNF726, ZNF727, ZNF728, ZNF729, ZNF730, ZNF736, ZNF737, ZNF738, ZNF74, ZNF749, ZNF75D, ZNF761, ZNF763, ZNF764, ZNF768, ZNF77, ZNF771, ZNF772, ZNF773, ZNF774, ZNF775, ZNF776, ZNF778,
ZNF780B, ZNF781, ZNF782, ZNF786, ZNF789, ZNF790, ZNF790-AS1, ZNF791, ZNF799, ZNF8, ZNF8-DT, ZNF8-ERVK3-1, ZNF805, ZNF808, ZNF813, ZNF814, ZNF821, ZNF823, ZNF830, ZNF833P, ZNF837, ZNF839, ZNF84, ZNF84-DT, ZNF841,
ZNF843, ZNF844, ZNF85, ZNF875, ZNF878, ZNF879, ZNF891, ZNF892, ZNF91, ZNF92, ZNF93, ZNF98, ZNF99, ZNFX1, ZNHIT1, ZNHIT2, ZNHIT3, ZNHIT6, ZRANB2, ZRANB2-DT, ZRANB3, ZSCAN10, ZSCAN16, ZSCAN18, ZSCAN20,
ZSCAN21, ZSCAN23, ZSCAN25, ZSCAN26, ZSCAN30, ZSCAN31, ZSCAN32, ZSCAN5A, ZSCAN5A-AS1, ZSCAN9, ZSWIM1, ZSWIM3, ZSWIM4, ZSWIM6, ZSWIM7, ZSWIM8, ZUP1, ZW10, ZWILCH, ZWINT, ZZZ3
